Gene list: abnormal male accessory sex gland morphology
Species: Mus musculus (genes given as human orthologs)
Database: Harmonizome dataset MPO Gene-Phenotype Associations
Description: any structural anomaly of any gland, other than the gonad, associated with the genital tract, such as the ampulla of the ductus deferens and the bulbourethral, prostate and seminal vesicles of the male (Mammalian Phenotype Ontology, MP_0013330)
Link: http://www.informatics.jax.org/searches/Phat.cgi?id=MP:0013330
Set type: phenotype
Association: gene-phenotype associations from phenotyping studies of knockout mice
Measurement: association by various assays depending on phenotype

Genes (99):
ACP3 ADRA1B AFF4 AHR AKAP12 AKAP9 AR ARX ATXN2 BCL2L2 BCO2 BGLAP BMAL1 BMP4 CDKN1A CDKN1B CDKN1C CGA CHST8 CXCR2 CYP11A1 CYP19A1 DLG1 DMTF1 DNAJA1
EAF2 EGR1 EMX2 ESR2 FEM1B FGF10 FGFR2 FKBP4 FOXP3 FSHR GAL GDF7 GHR GNPTAB GNRH1 GNRHR GPRC6A HOXA10 HOXA13 HOXB13 HOXD13 ING2 KISS1 KISS1R KMT2E
LACTB2 LAMC1 LASP1 LEP LHB LHCGR LHX3 LZTS2 MARK2 MSMB MXI1 NCOA1 NHLH2 NKX3-1 NOG NR5A2 NRTN PAX2 PDCD4 PIP PLAG1 PLAU PRL PRLR PSAP
PTCH1 PTEN PTH2 RARG RLN1 SAFB SCRIB SERPINE2 SERPINF1 SFRP1 SRD5A2 STAR STAT5A STX2 SULT1E1 TGFB2 TMPRSS11A TP63 TYR UBE3A VGF VIP WDR77 WHRN
